# CARF (calcium responsive transcription factor)

Organism: Homo sapiens
Source: ChEA3 tissue library, heart
Content: genes co-expressed with the factor in samples of this tissue

Co-expressed genes (300):
TTL, ZNF626, ACTR3C, OR51E2, RP11-570L14.1, PDZD9, NDST4, CEACAM22P, AC004813.1, PTH2R, ARL5C, ZNF157, STK32A, WBP2NL, WTAPP1, ARHGAP42P5, RP11-546B8.3, RP11-339A11.1, PSG11, USP17L6P, ATP6V0CP1, ZNF679, RP4-675G8.3, CTB-23I7.3, MSNP1,
RP11-561N12.6, OR10J8P, NPM1P24, RP11-618I10.4, PHOX2B, MAGEA11, RP13-644M16.4, FUT6, STMND1, PRAM1, RP11-80H5.5, FAM131A, HCAR1, ATAD3C, SPDYE3, SDSL, PSPN, SIRPB1, TNFAIP8, GPR63, LA16C-431H6.6, CDC20B, POU2AF1, ZSCAN2, HENMT1,
ALKBH2, RP11-10G12.2, MARVELD3, BRME1, RUNDC3A, UNKL, ZNF8, RPE, OGFR, FRS3, SFTPB, MISO1, RP11-551L14.4, LRRC69, RP11-480I12.9, C10orf67, IFT56, ZNHIT3, PALB2, MYO5C, PSMG4, NARF, RP11-849H4.2, ZNF468, ACOX1,
SLC25A23, ZNF767P, ZBTB7B, AHI1, ELMOD3, NPHS2, NGLY1, SLC39A4, DEMA1, PSMA6, LILRA2, SLC1A6, GPR65, BMERB1, MLKL, ZNF200, TMEM52B, ANKRD42, SEH1L, IRAK1BP1, ETNK2, FBXL20, NANS, CAMK1, GCC2,
CDAN1, DDX23, AFG2A, RNASET2, SCLY, ATPAF2, GATAD1, CCDC66, CERS5, SNX11, COX11, NOL11, SLC4A1, PIK3CD, RIMKLA, XPNPEP3, MTG2, AP4S1, RPAIN, MOSPD2, IFT22, ZCCHC8, KAT14, TRIM73, GIMAP1,
ZNF264, MTND1P10, ZNF555, RSBN1L, CHMP1B, PARP8, WDR73, FHIP1A, GNAI3, MRTO4, PEX26, OSBPL10, RP11-10O17.1, TVP23C, AC069368.3, UNC80, TROAP, TSLIG1, RAB32, SEMA6B, ARHGAP22, ZNF813, LRCH3, ZNF808, DTX4,
COQ5, LSM7, HUS1, ZNF471, PPP1R26P4, TMEM41B, GAREM1, FKBP11, SNCA, CCNB3P1, ADPGK, CSF3R, DPPA4, C19orf12, MKNK1, ARHGAP28, EHBP1L1, IPO11, MTAP, PCNX4, TLNRD1, NLK, CCDC12, UBE2J2, NKAP,
VPS35L, POMT2, FIBP, SPRYD4, TESC, PM20D2, ITGB2, LPAL2, PSEN1, MVD, ZNF506, IER5, GNE, RBM8A, ARHGEF6, H2BC26, NFE2L2, KIAA0930, ZBED5, PI4KB, FLYWCH1, RBM5, RPS6KB2, UBE2Q1, RANBP9,
KIFC3, FHIP2B, STARD10, DHX36, HLA-F, TMEM147, EIF2B3, IRAG1, TEN1, MX1, IFT80, PDS5A, AVL9, NUP107, NSMF, LGALS8, CDC5L, PPM1B, PRMT2IP, ATOSB, ELOC, COTL1, FER, RBBP6, ORAI2,
TMEM123, ME2, SHPRH, EPB41L5, HCFC1, PRKCB, ABCE1, WDR90, MLLT6, EFR3A, RACK1, STIP1, TP53INP1, TMEM59, GRWD1, ZNF121, TANGO2, VAPB, AK2, DCAF11, VGLL4, TRIM33, NCOA1, TMEM170A, CBL,
NXN, SPN, RPL21, HBB, ANKLE2, NEDD4, PLCD3, ASPA, ELK4, SMIM7, MEGF9, PYGL, ZNFX1, ATP6V1A, TMEM209, POLR2A, APLP1, RASGRP3, VPS26C, GPR107, RBM20, FZR1, RALGAPA1, MICOS13, SPOP,
TUBGCP6, CYB561A3, TSG101, GTF2IRD2, BLOC1S6, APOBR, COX17, SLC28A2, ANK3, DNTTIP2, TXN2, VPS13B, EVI5, INTU, SIRT5, CCNB1IP1, ATXN3, PANK2, ADGRD1, GPATCH1, FOXO3, ZNF766, CYFIP2, TOR1AIP1, EMP2
